carbamoyl-phosphate synthase (glutamine-hydrolyzing) activity
Canis lupus familiaris, Gene Ontology annotations

Catalysis of the reaction: hydrogencarbonate + L-glutamine + 2 ATP + H2O = carbamoyl phosphate + L-glutamate + 2 ADP + phosphate + 2 H+.

Identifier: GO:0004088
Synonyms: carbamoyl phosphate synthase (glutamine-hydrolyzing) activity
Parent terms: is a carbon-nitrogen ligase activity, with glutamine as amido-N-donor
Aspect: molecular function
Evidence codes: IBA biological aspect of ancestor; IEA electronic annotation

Genes annotated directly (2):
- CAD (carbamoyl-phosphate synthetase 2, aspartate transcarbamylase, and dihydroorotase): contributes to, IBA | enables, IEA
- CPS1 (carbamoyl-phosphate synthase 1): enables, IEA
